Hyperisoleucinemia
Homo sapiens, Human Phenotype Ontology gene annotations

The concentration of isoleucine in the blood circulation is above the upper limit of normal.

Identifier: HP:0010913
Synonyms: Elevated isoleucine concentration; Elevated isoleucine level; Elevated isoleucine level in blood; High blood isoleucine concentration; Increased isoleucine concentration; Increased isoleucine level
Parent terms: is a Abnormal circulating isoleucine concentration

Genes with this phenotype in their diseases (5):
- ATP5F1B (ATP synthase F1 subunit beta): hypermetabolism due to uncoupled mitochondrial oxidative phosphorylation 2 (OMIM:620085, 2/2)
- BCAT2 (branched chain amino acid transaminase 2): hypervalinemia and hyperleucine-isoleucinemia (OMIM:618850, 1/1)
- BCKDHB (branched chain keto acid dehydrogenase E1 subunit beta): maple syrup urine disease type 1B (OMIM:620698, 2/2)
- DLD (dihydrolipoamide dehydrogenase): Pyruvate dehydrogenase E3 deficiency (ORPHA:2394, occasional)
- PPM1K (protein phosphatase, Mg2+/Mn2+ dependent 1K): maple syrup urine disease, mild variant (OMIM:615135, 1/1)
